Set: Tricarboxylic acid (TCA) cycle
Species: Homo sapiens
Database: Enrichr library BioPlanet 2019
Set type: genes taking part in a curated pathway
Resource: https://tripod.nih.gov/bioplanet/

Genes (39):
- ACLY (ATP citrate lyase)
- ACO1 (aconitase 1)
- ACO2 (aconitase 2)
- CS (citrate synthase)
- DLAT (dihydrolipoamide S-acetyltransferase)
- DLD (dihydrolipoamide dehydrogenase)
- DLST (dihydrolipoamide S-succinyltransferase)
- FH (fumarate hydratase)
- IDH1 (isocitrate dehydrogenase (NADP(+)) 1)
- IDH2 (isocitrate dehydrogenase (NADP(+)) 2)
- IDH3A (isocitrate dehydrogenase (NAD(+)) 3 catalytic subunit alpha)
- IDH3B (isocitrate dehydrogenase (NAD(+)) 3 non-catalytic subunit beta)
- IDH3G (isocitrate dehydrogenase (NAD(+)) 3 non-catalytic subunit gamma)
- MDH1 (malate dehydrogenase 1)
- MDH2 (malate dehydrogenase 2)
- NNT (nicotinamide nucleotide transhydrogenase)
- OGDH (oxoglutarate dehydrogenase)
- OGDHL (oxoglutarate dehydrogenase L)
- PC (pyruvate carboxylase)
- PCK1 (phosphoenolpyruvate carboxykinase 1)
- PCK2 (phosphoenolpyruvate carboxykinase 2, mitochondrial)
- PDHA1 (pyruvate dehydrogenase E1 subunit alpha 1)
- PDHA2 (pyruvate dehydrogenase E1 subunit alpha 2)
- PDHB (pyruvate dehydrogenase E1 subunit beta)
- PDHX (pyruvate dehydrogenase complex component X)
- PDK1 (pyruvate dehydrogenase kinase 1)
- PDK2 (pyruvate dehydrogenase kinase 2)
- PDK3 (pyruvate dehydrogenase kinase 3)
- PDK4 (pyruvate dehydrogenase kinase 4)
- PDP1 (pyruvate dehydrogenase phosphatase catalytic subunit 1)
- PDP2 (pyruvate dehydrogenase phosphatase catalytic subunit 2)
- SDHA (succinate dehydrogenase complex flavoprotein subunit A)
- SDHB (succinate dehydrogenase complex iron sulfur subunit B)
- SDHC (succinate dehydrogenase complex subunit C)
- SDHD (succinate dehydrogenase complex subunit D)
- SUCLA2 (succinate-CoA ligase ADP-forming subunit beta)
- SUCLG1 (succinate-CoA ligase GDP/ADP-forming subunit alpha)
- SUCLG2 (succinate-CoA ligase GDP-forming subunit beta)
- SUCLG2P2 (SUCLG2 pseudogene 2)
